Organism: Homo sapiens
Source: DGIdb

Targets (24):
- NCAM1 (neural cell adhesion molecule 1): PharmGKB
- HTR2A (5-hydroxytryptamine receptor 2A): inhibitor; GuideToPharmacology
- TEX10 (testis expressed 10): PharmGKB
- ANO2 (anoctamin 2): PharmGKB
- SLC6A4 (solute carrier family 6 member 4): inhibitor; ChEMBL, GuideToPharmacology, TEND, TTD, TdgClinicalTrial
- SLC6A2 (solute carrier family 6 member 2): inhibitor; ChEMBL, GuideToPharmacology, TEND, TTD, TdgClinicalTrial
- HTR7 (5-hydroxytryptamine receptor 7): PharmGKB
- IL6 (interleukin 6): PharmGKB
- SKIC3 (SKI3 subunit of superkiller complex): PharmGKB
- TREML4 (triggering receptor expressed on myeloid cells like 4): PharmGKB
- AR (androgen receptor): DTC
- FCN2 (ficolin 2): PharmGKB
- ZNF385D (zinc finger protein 385D): PharmGKB
- HTR2C (5-hydroxytryptamine receptor 2C): inhibitor; GuideToPharmacology
- GMNN (geminin DNA replication inhibitor): DTC
- MIEF2 (mitochondrial elongation factor 2): PharmGKB
- INVS (inversin): PharmGKB
- ATP10A (ATPase phospholipid transporting 10A (putative)): PharmGKB
- CYP2D6 (cytochrome P450 family 2 subfamily D member 6 (gene/pseudogene)): FDA
- KMT2E (lysine methyltransferase 2E (inactive)): PharmGKB
- GLP1R (glucagon like peptide 1 receptor): DTC
- HTR6 (5-hydroxytryptamine receptor 6): inhibitor; GuideToPharmacology
- DRD3 (dopamine receptor D3): PharmGKB
- NRXN1 (neurexin 1): PharmGKB

Compound: DULOXETINE HYDROCHLORIDE
